# sideroblastic anemia

Organism: Homo sapiens
Source: Rat Genome Database disease ontology annotations
Evidence codes: EXP inferred from experiment; IAGP association of genotype and phenotype; IEP expression pattern; ISO sequence orthology

A microcytic anemia where the bone marrow produces ringed sideroblasts rather than healthy red blood cells (erythrocytes).

Genes annotated directly (13):
- PUS1 (pseudouridine synthase 1): IAGP from ClinVar PMID:25741868; IAGP from ClinVar PMID:28492532
- SOD2 (superoxide dismutase 2): EXP from CTD PMID:16910769
- GLRX5 (glutaredoxin 5): EXP from CTD PMID:18637800
- TFRC (transferrin receptor): ISO PMID:21326867
- ALAD (aminolevulinate dehydratase): ISO PMID:5891055
- SLC19A2 (solute carrier family 19 member 2): IAGP from ClinVar PMID:19643445
- ALAS2 (5'-aminolevulinate synthase 2): EXP from CTD PMID:16716198; IAGP from ClinVar; IAGP from ClinVar PMID:16446107; 1 more | susceptibility, IAGP PMID:7949148
- GDF15 (growth differentiation factor 15): EXP from CTD PMID:19036111
- MT-CO1 (mitochondrially encoded cytochrome c oxidase I): IAGP from ClinVar
- ABCB7 (ATP binding cassette subfamily B member 7): EXP from CTD PMID:16892088; IEP PMID:18398482
- HSPA9 (heat shock protein family A (Hsp70) member 9): EXP from CTD
- SLC25A38 (solute carrier family 25 member 38): EXP from CTD PMID:19412178
- CALR (calreticulin): IAGP PMID:24325359

Further genes annotated to more specific terms (7):
ARSA, HSCB, LARS2, MT-ATP6, SLC11A2, TRNT1, YARS2

Identifier: DOID:8955
Synonyms: hypochromic anemia with iron loading; sideroblastic anemias
Parent terms: is a microcytic anemia; is a aplastic anemia; is a Refractory Anemia
Child terms with annotated genes: X-linked sideroblastic anemia with ataxia (1); sideroblastic anemia 1 (1); autosomal recessive pyridoxine-refractory sideroblastic anemia 2 (2); autosomal dominant sideroblastic anemia 4 (1); sideroblastic anemia 5 (1); myopathy, lactic acidosis, and sideroblastic anemia (3); sideroblastic anemia with B-cell immunodeficiency, periodic fevers, and developmental delay (1); autosomal recessive pyridoxine-refractory sideroblastic anemia 3 (1); HYDROPS, LACTIC ACIDOSIS, AND SIDEROBLASTIC ANEMIA (1); Hypochromic Microcytic Anemia with Iron Overload 1 (1); Autosomal Sideroblastic Anemia (1)
